GeneSigDB
Organism: Homo sapiens
Source: Enrichr
Each entry lists gene signatures transcribed from tables of published papers.

SLC25A4, COX7A1, CYP2J2 (12874079-Table3e)
CDH5, EGR3, DLC1, LPL (15588851-Table3)
CYFIP2, CDKN1B, CXCL12, SOX1, NREP, ATP8A2, NEK11 (20508912-TABLEa-2)
ELOVL2, SGPL1, EI24, PECR, GAS2, PDCD4, DNASE2 (16410819-Table2)
CYFIP2, CDKN1B, CXCL12, SOX1, NREP, ATP8A2, NEK11 (20508912-TABLEa-1)
IL6, STC2 (18381434-SuppFigure2b)
ZNF275, RAP2C, VMA21, HMGB3, FAM50A, SPANXC, SPANXA1, HTATSF1 (17690704-SuppTable1)
FANCD2, FANCA, BRCA1, FANCC, FANCF, FANCE, BARD1, FANCG (19695104-AF1-3)
ABTB2, PLAC8, FAM13A, LGALS8, IL7R (20459861-Table2)
EPO, IFNGR1, SUMO1, CCNC, CTSW, LAT, CD200 (15517866-Table6)
TMED10, EIF5, NSD2, RHOH, ZFP36L1, CALM2, PHOX2B (15355895-Table1)
STK10, CGREF1, CRISP1, RNF19B, ADRA2C, PKP1 (20459861-TableS3a)
RAD51, RING1, DAD1, RAN (12969976-Table2)
NR4A3, GPR37, SHARPIN, RGS1, RRM2B, ADPRM, HMGXB4 (14728809-Table3a)
C3AR1, DVL2, TNFRSF10B, TP53, IFIT3 (17881637-Table5)
ITGB1, CSF2, CXCL8, CXCL1, BIRC3 (17470200-Table2)
CCNE1, POP4, UQCRFS1, C19orf12 (16575401-Table1)
ERBB2, PGR, ESR1, ESR2 (19266279-TableA)
DUSP10, HDAC1, CASP2, FOXO3, IER3, DEDD, MAPK14 (15355895-Table2c)
BIK, CFLAR, BIRC5, BCL2, PMAIP1, BMF, BID, BCL2A1A (15674362-SuppTable3)
DUSP5, CD24P4, PIM1, LCP2 (11694447-Table1)
MBD4, AL121852.1, CAND1, KPNA4, SMARCA4 (18321301-Table2d)
HSF1, TPM1, ANKRD1, TGFBR1, RUNX2 (17899370-Table2)
TJP2, COL3A1, RAB25, FGFR1, IGF2BP1, ARPC5, EGFR, LPAR1 (15574765-Table2)
MYCN, SHH, EREG (15501955-Table2)
TMPO, RP11-613E4.3, CRYBB2P1, PLAGL1, RP4-592A1.2, NBN, AMFR, LPAR1 (19225562-Table3a)
PIK3CA, CCNE1, ERBB2, MYC, AURKA, KRAS, EGFR (19261849-TableS5)
IGFBP5, ELF5, TRF, CSN3, MGST1, KNG1 (19395651-TableS3a)
IL33R, IGH-VJ558, IGH-6, TFF2, U46068, S100A8 (19249085-TableE1)
HOXA9, MEIS1, HOXA4, HOXA3, HOXA2, HOXA1, HOXA7, HOXA5 (18668134-SuppTable6)
CCNB2, KLK2, UGT2B15, TMPRSS2, KLK3, AC106788.1 (12606954-table1c)
TMSB4XP6, LOX, ZFP36L1, FN1, TAP2 (16701898-Table2)
ABCB1, ABCC3, MVP, ABCC1, ABCG2 (19672972-Table1)
CD4, MLH1, VWF, FAS, E2F2 (15016321-Table3)
EFNB3, EIF4A3, CEACAM1, HOXD1, TRADD, ID4, SUPT5H, SOX5 (18199711-Table4)
IL4R, TNFSF13, IFNG, FASLG, CD40LG, CXCL14 (16291580-Table2b)
HOXA9, TERT, TXNIP (16501597-Table1a)
FABP3, ACADM, LEP, AMPD3, DLD, ATP1B1, ATP5MC1, PDK2 (11678601-Table3)
PPP3R1, PPP3CB, PPIA, PCP4, CALD1, SRI, ATP2A2 (11678601-Table2)
SIAH1, ATF3, MTF1, TRAP1, CRY1, MT1X, SOD1 (11678601-Table1)
